Citrus x limon: curated Gene Ontology annotations
Source: UniProt-GOA
Evidence codes: EXP inferred from experiment; IDA direct assay; ISS sequence or structural similarity

(R)-limonene synthase activity (molecular function, GO:0034002)
- Q8L5K3 ((R)-limonene synthase 1, chloroplastic): enables, EXP PMID:12084056

magnesium ion binding (molecular function, GO:0000287)
- Q8L5K4 (Gamma-terpinene synthase, chloroplastic): enables, IDA PMID:12084056

phenylalanine ammonia-lyase activity (molecular function, GO:0045548)
- PAL6 (Phenylalanine ammonia-lyase): enables, ISS

prenyltransferase activity (molecular function, GO:0004659)
- Cl-PT1b (Coumarin 8-geranyltransferase 1b, chloroplastic): enables, IDA PMID:25077796
- ClPT1 (Coumarin 8-geranyltransferase 1, chloroplastic): enables, IDA PMID:25077796

terpene synthase activity (molecular function, GO:0010333)
- Q8L5K4: enables, IDA PMID:12084056

geranyl diphosphate metabolic process (biological process, GO:0033383)
- Q8L5K4: involved in, IDA PMID:12084056

chloroplast (cellular component, GO:0009507)
- Cl-PT1b: located in, IDA PMID:25077796
- ClPT1: located in, IDA PMID:25077796
